MAK10 (Saccharomyces cerevisiae): relations recorded in curated interaction databases

MAK10 interacts with CCR4 (BioGRID) [PMID 29158339]; MAK3 (IntAct/BioGRID) [PMID 10688190, 11283351, 11805826, 16429126, 16554755, 18719252]; NPR1 (BioGRID) [PMID 21460040].
MAK10 is in a complex with MAK3 (IntAct) [PMID 11274203, 12890471, 14681455].